Organism: Homo sapiens
Source: ChEA3 tissue library, hematopoietic
Content: genes co-expressed with the factor in samples of this tissue

Co-expressed genes (300):
FTH1P14, CCR12P, IL36R, RP11-145A3.4, OR10G7, RP11-483E23.4, MRGPRD, AC003973.1, MTTP, ARL4D, RP11-274M17.1, CEACAMP1, KLKB1, OR2AK2, AC079741.2, CRYGA, HNRNPA1P68, RP11-227H4.1, ZCCHC18, ST8SIA6, HNRNPA1P19, CNN3P1, NRBF2P1, TRIP6, RP11-483E23.2,
TRAV19, CLK3P2, SLC7A13, UBTD1, RP13-644M16.2, CCDC144NL, RPL23AP85, SUMO2P3, THEMIS3P, CLNS1AP1, PITPNA, MT-ND1, ZSCAN9, AKR1C1, RP4-559A3.7, USP9YP14, ZBTB34, ATP5MC2P3, RPL23AP32, AMY1B, AMY1A, GPR63, TUFT1, LEKR1, FAM24B,
PHF5A, FRY, B3GALNT1P1, RP13-36G14.3, GPRASP1, ATP5MC2P4, TRIM37, ZNF891, RP11-369K16.1, MORC3, MRGBP, RPL23AP26, AC003005.4, RBBP4P1, RPL26P31, UBXN7, ASNSD1, TMEM178A, ELOA, PTOV1, ESRRAP2, BLOC1S4, RP11-262M14.2, ARG2, RP11-33I11.3,
ELMOD2, RP11-285M22.2, MRPS16P1, DELE1, CFAP36, RPL35AP33, RXYLT1, RPL23AP3, DENND5A, AC006011.4, FAM131A, RP11-65E22.2, GPATCH8, PRKAG3, USP9YP28, INSIG2, KIF13A, TBC1D24, DESI2, RP11-690C23.4, GPRASP3P1, MAPK6, RAB21, RPS6P2, KRT17P7,
UCN2, POLR2D, RP11-1137G4.4, AC010904.1, LPAR3, GLI2, OR7E26P, TTC17, FAM27E3, DUSP12, HLA-J, KCTD9P3, E2F5, SHLD2P3, RP11-421K23.1, RP11-431K24.2, SIRT7, CARD8, RP11-1264N5.1, ABCG5, SPIN1, AGPS, RP9P, ANKRD6, FCF1P7,
KDSR, RP4-717I23.2, HOPX, TIGD2, GPR21, RP11-631M6.3, DNAJC4, B3GNT7, NAP1L3, PCDHA6, SAT2, RP11-90H3.1, FBXO46, GOLGA2P5, TMEM114, NRARP, ALOX12P2, CFAP210, SERPINB9, RP1-37N7.6, LRRC7, ATP8B1, LDHAL6A, ADSS1, SLC24A1,
ELK1P1, NT5C3A, PPBPP1, RP11-541H12.1, RP11-1223D19.1, DUX4L31, AC002523.1, TPBG, RIMS1, GHC-1077H7.2, PRR36, RP11-364B6.2, TPST2, AC108938.5, OR5AW1P, AC005178.1, TBL1YP1, NEDD4, RP11-550I15.1, KRTAP15-1, PRPF38A, NAPG, RBM5, RP11-757O6.4, ETDB,
SNX20, ARHGAP23, LSM1, MATR3, GNAQ, FAM133A, SLC2A3P2, CWC27, RP11-548K12.6, MEA1, AC010287.1, TGFBR2, CARMIL1, ALDH3B1, SRGAP2B, HNRNPA1P24, LRRC75A, RP11-678L1.1, C1QTNF2, AC083899.1, TATDN1, DCTN6, KRT17P5, TP53BP1, CYLC2,
DMGDH, DNAH12, TMEM8B, ATP6V0A2, TNRC18P1, SLC44A3-AS1, LUZP6, FAM153CP, TCEAL4, SHLD2, RP11-368J22.2, NEIL2, CTA-125H2.3, TMEM181, LEPROTL1, PITPNB, RP11-226E21.4, ZNF773, RP11-365F18.3, AC125238.2, ZHX1, YTHDF1, RSF1, GOLGA6L7, FBXO34,
RP11-12A20.6, CNN2P7, AC093166.2, RP11-196I18.3, RP11-290L1.6, RBM8B, EEF1AKMT2, ZSCAN10, NUTM2B, KLHL28, SCML2, NDUFAF8, AC009237.8, BMPER, KDM4A, RCC2P3, NOTUM, SPATA31G1, OBP2A, SMDT1, POP5, RP11-989E6.13, CFAP96, MYT1, TECR,
HAO2, NECTIN3, MAP7D3, CABIN1, CHD6, ZNF460, RPF1, RP11-1021N1.1, RPL38P3, STT3A, CHORDC1, ZDHHC22, TMEM200A, CHRD, RP11-411B10.4, GUCY1B2, ZNF621, TRIM63, MTR, HAUS7, EIF4EBP3, RP11-554D14.5, IMPDH1P11, ASPRV1, ABHD12,
GGNBP1, LLNLF-187D8.1, RPL23AP93, ARID4A, MAF, PCDHGB9P, RP11-159F24.2, APIP, CLDN4, CATSPER2P1, SNX29P1, PPP3CB, PEAR1, OR6R2P, PREPL, OR5I1, SRPK2P1, AKR1B1P7, FAN1, RP11-408P14.1, METTL1, TMEM208, RP11-208P4.1, RPLP1P6, THAP5

Transcription factor: GSX1 (GS homeobox 1)
